Organism: Mus musculus (genes given as human orthologs)
Source: ChEA3, literature ChIP-seq library
Content: genes bound by the factor in one published ChIP-seq study

Putative targets (1655):
NCOA3, THOC5, NAP1L5, NPHP1, TMEFF1, MIR148A, RCOR3, MRS2, NAT14, CRELD1, MCRIP1, IL18BP, JAGN1, APBA3, TOMM40L, CARMIL3, CYP26C1, ASXL2, IER5, TMEM214, SNX4, TEAD3, SLC25A22, MIR30A, FSCN3,
PGP, BCL9L, UQCRB, RNPEPL1, HMOX1, BCL2L13, CHMP2A, CHPF, TGFB1I1, TM9SF1, ANKMY2, DYNC2I2, STIM1, GSG1, UBE2Q1, PMS1, BRIX1, AP4S1, VPS37C, CCDC61, RPLP2, SYPL1, AZIN2, NMT2, TIMP1,
ZFP28, TM2D2, EXT2, PPCS, ZNF235, NMI, GALNT10, MCPH1, NAA15, MIB1, GIGYF1, CYBA, CNST, PIM1, NFKBIZ, GAPDHS, REPIN1, NGRN, FBXL17, NCK1, ATP5F1A, TBCCD1, GFER, IFT70B, MRTFB,
EVL, NCS1, PHKG1, MEX3D, CHST2, TMEM134, SPON2, HYAL3, GALR3, HEXIM1, RFX5, KRTAP1-5, NAV1, PHF5A, ARMCX2, RXRA, MED7, SUCLG1, PPP2R5C, MTERF1, GZMM, MED11, PPOX, SRP72, GMIP,
KMT5C, IFT74, PAK4, LPCAT4, PCGF5, RPS12, FKBP11, BCKDK, GLT8D1, RTL3, THAP1, METRNL, PIR, CSF2RA, ARHGEF10, NAIF1, MLYCD, MTA2, JOSD2, DNAJC1, NRBP2, MED18, TBCB, PRKCE, SLC35B1,
OMD, MIR214, BTBD9, NCOA7, SIX5, BNIPL, SNORD88C, LRFN4, LSM10, PCGF1, NEK1, ECI1, CFAP45, PSMA4, METTL21A, TACC2, SLC25A16, WDR1, CFL2, OCEL1, BOLA1, FBXO48, SLC39A3, SERTAD3, ZC3H12A,
SLC35C1, UBE2G1, SPRYD4, CNOT2, ETFA, SMAP1, SNAI1, IFITM5, CD151, CCHCR1, JUND, CYB561D1, NCOA4, RPL27, AMT, HMGN1, GPN2, SAT2, ACTB, PLEKHG4, REM1, MAGED1, CALHM5, UBE2S, AURKA,
SLC33A2, GPC4, PRRG2, SNORA17B, KCTD12, GPD1, STK16, ZC3H6, FOXJ2, TNFAIP8, MRPL44, EZH1, SARS2, DUSP6, BACH1, CBX4, RDM1, PPP1R3C, LCMT2, DUS3L, AS3MT, GNRH1, OXR1, GTF2A2, PCDHGA12,
CDK3, MRPL55, CRABP2, EFNA4, H3-3A, ZNF638, CREB1, TLR5, UNC13C, LDB1, DAPP1, RIN2, ERP29, POFUT3, PSMB1, KIF3B, RFXAP, TIMM10, STON1, TPK1, CSRP2, PIGP, RNF135, POMT2, TCEAL8,
AOC2, SF3B4, CD320, DCUN1D5, UQCRQ, EGFL8, TSC22D3, TTC7B, MGAT4B, SIGMAR1, OTULINL, ZRANB1, SENP8, ERBIN, EFHD2, DCXR, ATP5MC3, HIPK1, TRMT2B, RAC3, KLF2, HAS2-AS1, COX8A, ATP5IF1, FBXL12,
ZFP36, ANKRD2, RBKS, CDAN1, MSH4, PAQR7, GCNT7, CHST10, D2HGDH, SECISBP2, LAYN, SIRT6, TCTA, GRAMD1B, SH2B1, TRIB3, TROAP, LDHA, AFF1, ID3, SOD2, SNORD11, TMEM45A, ZNHIT1, PPFIBP2,
DPH3, MRPS23, MRPL11, KLF6, TMOD4, CDKN2AIP, RPL10A, DDIT4, RPL15, PCTP, FBXL14, MAMDC4, RRAS, KLHDC8B, KBTBD8, ALAS2, CRIP2, PTX3, WFIKKN1, NDUFS8, PSMC4, RPS26, SNORD83B, RTF1, SNORD53,
FGF22, PTS, TBC1D24, DAB2IP, TOX4, SH3PXD2A, RNF217, TMEM86A, KLHDC9, MIR126, SNORA69, ACAP2, SIRT4, SNORD4A, UBE2G2, TNRC6B, ADAMTS14, HSPBAP1, NFKB1, TRIM62, CDKN1A, SBSN, ASIC3, NLK, ADAMTS1,
SLC25A36, NEU1, FUNDC1, VPS26C, PCDHGB5, FBXO25, DNAJC15, DERL2, ING4, SNRPG, TUSC2, FBXO11, ANKRD61, PSMB8, VAMP2, SERF1A, MYCBP, WDFY2, ERP44, IRGQ, KCTD11, KRT10, FKBP2, BTBD6, STBD1,
GLIS2, AKAP1, RAN, FABP5, PARD6A, SNORA70, MED10, TMEM201, APH1A, SCARNA2, CBR3, MIR215, SLC39A1, RAB25, ARAP1, UNC119, RPL6, SLC25A30, MIR30B, FASTKD5, KLHL18, INSIG2, TXLNB, RRP9, LLPH,
FBN2, DST, NOP10, HMBS, HSBP1, RPS27, SLX1B, OGG1, PDPK1, SCFD2, NUDT19, RFK, STARD3, MT1A, PI4KA, CUL2, AEN, CYTH3, LYRM2, SLC35E2A, TLR2, MIR339, LCLAT1, SH3BP5L, ARHGEF19,
PAQR4, DNAJB7, IKZF5, NDUFA1, CRADD, UBE2J1, MED31, STK36, OPTN, MBTPS1, EIF2B2, MRPL58, PSME1, PPP2CB, KCTD5, SFXN3, UBB, SNORA78, DNAJC13, SAP25, SLC8A2, RGS12, RXRB, FAM162A, UCKL1-AS1,
SERTAD2, INCENP, TMEM9B, KLHDC8A, RFX3, CLP1, PLEKHN1, ANKRD53, TMEM205, UBALD1, GTF2H3, TIRAP, GALNT11, TSTD1, RUFY3, HMG20B, TENT5A, AFDN, ARL4C, PATL1, IRF2BP1, HAGHL, DNAJC3, CRYAB, RAB1B,
STXBP4, SLC29A2, PCYT1A, CAMSAP2, CLEC11A, SLC25A4, BAIAP3, COX5B, RAD9A, ANKRD11, CCNQP1, POU6F1, PPP4R3B, RPL22, HAS1, WDR41, DGKD, MYD88, RAB29, MEGF8, DBNDD2, GP1BB, MGP, S100A5, EXOSC3,
PSMB6, CPA1, SLC25A32, RNF115, SNX9, GPR107, MTERF3, CRLF2, ANPEP, TDRD3, CTSW, GDF1, PSAP, TMSB4X, GSTM5, SNORA28, SOX4, GOLPH3, SNX10, SNORD12, DDAH2, GAS2L1, TMA7, FZD6, LENG9,
TBXA2R, TTLL11, PTGES2, SCD5, ANK3, PTK2, GMPPB, MIR152, UQCRFS1, SMTN, MZT2B, WDR90, AURKB, TMEM33, RPS4X, BOLA2, HIGD1A, POFUT1, CDC42SE2, TMX1, LHX6, LAG3, ALKBH4, CAMK2N2, VPS37B,
MINDY4, VGLL4, SERINC4, CYTH2, GPS2, GSK3B, MAPKAPK3, FNTB, SDCBP, TMEM147, PRDM11, ADO, CRACR2B, PDGFA, SERPIND1, SH3BP4, SNAI2, RB1, DNAJC4, PABPN1, LHB, KBTBD11, MIDN, TRAPPC5, EXO5,
UST, UBE2Q2, TOMM20, IMPACT, ING2, JUN, MIR365B, HYLS1, EHD4, EIF3C, PTPN4, RPL36AL, SPOCK2, AGO3, GPT, TOMM7, IRAK3, SPIN1, PNRC1, SNRPD2, ARF6, ATXN7L3, NAA10, FAM110A, ENTPD4,
SPOPL, SLC41A3, POLR1H, TNFSF13, STMN1, CDK2AP2, MBD3, BBS1, DHX30, ATP6V0D1, POLR3B, ABT1, PSMD10, CLEC2D, GOLM2, ANKRD34A, RHOT2, DMPK, ATP11B, DDX6, REPS1, AARSD1, LYPLAL1, EDC4, ZMAT2,
RSAD1, CNKSR3, MIR26B, TGFB1, NDUFAF4, KAT6B, GLRA4, TMEM176B, NSA2, CLASP2, CAPG, NDUFA11, ZCCHC9, BUD13, LUC7L2, SBK1, HIVEP1, ASH1L, MSTO1, TYW2, EPS8L2, LAT, TSC22D2, SSX2IP, ACSL5,
PNLDC1, RPS14, STK38L, MRPL34, UGCG, RPL31, PLCB1, MAB21L1, RIN1, CCDC86, PRRC2A, GHDC, RNF4, PPA2, PIGM, C1GALT1C1, PCDHB17P, PPP1R15A, FSD1L, KBTBD7, ATP5PD, LIMS1, YY2, HLX, OPA1,
RAB30, SEPHS1, TMEM69, MEX3A, RHBDD3, PDXP, PICALM, BRD2, GADD45B, MUL1, ZRSR2, CDHR4, PCBD2, RAP2B, CSTB, MIR92B, ADAMTSL5, FOXL2, MIR130A, NUP50, ANKRD26, MIR103A1, YIF1A, SNORA26, DENND6A,
GRINA, ZDHHC7, ACOT2, NT5DC2, C1QTNF12, PTRH1, POLN, IP6K1, PDZD11, RPL19, HRAS, HNRNPA0, COX10, DVL2, MRFAP1, GRB10, ELK1, TCEAL9, SUMO1, GATAD2A, CSNK1G2, CENPO, FBXL6, TEF, APEX1,
VIM, GYPC, THADA, SNORA68, MRPL17, EIF3G, IRF2, MYADM, ELOF1, ERH, IDI1, LRRFIP1, FADD, SNORD95, PDHX, RRH, CUL9, SNRPF, TET1, CEP78, CUEDC1, HYKK, OTUD5, RPL29, CEP70,
ANKRD50, CTDSPL, HES6, LRP10, MDP1, ACSL1, DLX1, LSM4, BBS12, NUDT9, PTMA, TMEM185B, CIAO2B, MXD1, KAZALD1, MIR143, SENP7, TMEM176A, ANKRD23, CYB5R5, CCDC124, MTX2, LGR4, DAZAP2, RBAK,
PIGO, PDSS2, SLC9A1, FBXO5, TRIAP1, AP2A2, VAMP8, SEC61B, MRM1, HEXIM2, REEP4, MRPL9, CCN2, ZXDA, GALK1, SLC61A1, NOXO1, CPQ, FNBP1, TBCEL, HNRNPK, BMP2K, PLP1, RSPH9, GPR161,
ARL2BP, LIN37, TPT1P1, SPATA6, FRS2, TOE1, SEC11A, ZBTB37, HOMEZ, ANKHD1, HIPK3, INSIG1, RPS6, ATP8B2, RNGTT, MTSS1, MRPL32, PTPN9, AIRN, AGFG1, CDCA4, F2R, MVP, SPR, TRIM33,
ABCC10, UAP1L1, PCMTD1, CDKN2C, GARNL3, COXFA4, NSMCE3, SLC29A1, RHOBTB1, ZSCAN12, SH3RF1, COPS9, CPA4, ARRDC2, SCAMP3, OPA3, DEDD, RFC1, B3GALT6, SLC25A5, USP19, COL4A1, EPN1, TOPORS, VPS37D,
UNC13D, ITGB1BP2, VMA22, CASD1, DUSP16, GPX8, PCOLCE, IL3RA, SEC61G, ANKRD12, FAHD1, NDUFC1, UTP23, SCARNA9, LAPTM4A, WAC, ABCF1, UBTD2, AP5M1, PSMG3, AMIGO2, B4GALNT1, UBE2O, GAS1, RFTN2,
MIR196B, BCL9, SLC46A1, PLIN1, SYF2, SCARNA6, BNIP3L, CDK10, KLHL9, OSR1, RHOBTB3, MSMP, PLAGL1, RPS29, CD248, CFP, DUSP28, AGL, HES1, BUD31, GADD45G, SLC23A2, MLH3, COLGALT1, AGBL3,
CMPK1, MCAT, GPR108, LIPT2, CTSL, EGR3, ASB3, PEBP1, ROR1, ARHGAP10, RPL34, CLASRP, KLF4, RPS15, GADD45A, NDUFB8, RPA3, POP7, FBXW4, MPV17L, PLEKHA8, NXPE4, BTG2, TM7SF3, ZMYM4,
CYP51A1, GTF2IRD1, ECM1, EP400, ACSF2, CHMP1B, SPATA24, DNAJC24, SETD7, SLC26A6, ZNF148, MMP28, YJU2, RABGGTA, DUSP8, TLN2, MOV10, FST, H6PD, SNORD57, IP6K2, MARVELD1, LTBR, SLC39A5, CCDC85B,
PCDHGA11, FBXO4, PCDHGA10, TACC1, BZW1, KCNRG, TENT4A, SRXN1, TMEM132A, TRAF3IP2, ZC3H10, NFKB2, MIR451A, BAG5, ASXL1, MED6, HSF5, PNN, TMEM190, LAMTOR5, HUS1B, SAP30, HHEX, MRPL36, SLC15A4,
NOLC1, MEX3B, FKBP5, EMG1, EMD, SNORD68, SNORD23, CNN2, SNRK, ATP6V1E1, KPNB1, APBB3, XPO4, CISD3, TBCC, CCDC78, PSMC3IP, HPN, SCN2A, SSRP1, TRIM56, NR2C2AP, MRI1, RAP2A, GSTO2,
PHF3, ECH1, ZBTB12, ZC2HC1B, CUEDC2, MXRA8, RRP1B, PIGC, GNPTG, DHPS, SBNO2, HMGB2, DAG1, TMEM14C, CSNK1D, VARS1, PLSCR3, H1-9P, ALDH16A1, KCNJ13, SHLD2, UVRAG, ATRN, DLX3, ATP5MF,
IDE, GNPNAT1, FZD1, PIP5K1C, ARMCX1, CDC20, BSG, MRPL50, ERP27, ANKS1A, MOSPD3, INTS9, COPS7A, OTUB1, SSPN, TNNC1, SLC25A25, STAM2, RBM10, JAK3, NDUFA7, FAM117B, S100A11, COX20, PACC1,
NSMF, SFT2D3, HSPB9, SNORA24, CSK, MRPL51, CHMP1A, RXYLT1, SUGCT, RPL36A, GPHA2, CHAD, PTBP1, PTPN12, HGS, B4GALT2, ZBTB25, LPAR6, GALNT4, CD2BP2, ARSA, ACP1, TGFBRAP1, NBL1, TUBGCP2,
SPATA2L, SAFB2, PRMT2, RNASEH2A, SNAP29, CHID1, CHD6, CYC1, POLE3, PHKB, WSB1, TRAK1, SOAT2, FAM20C, SPAG7, PDE4A, RAB3A, PDF, FAM53B, CYB561D2, IFT122, PLAA, MIR22, CCDC15, SLC50A1,
CYCS, STK38, LYNX1, HPRT1, RPL14, UBQLN1, ELP4, APC2, AMFR, UQCR10, PLEKHG3, TUBA1B, MAP3K4, TRIM21, MRPS2, NDUFA2, RPUSD2, PLXNB2, RPSA, SOWAHC, IMP4, FHIP2A, SMYD4, ODC1, BACH2,
POLL, ZBTB6, SYCE1L, LUM, WBP1, THG1L, ELL, RPL38, SNORD17, ZMIZ2, IPO4, ZBTB33, PPIP5K1, RNU7-1, ANKLE1, CCNY, BEX3, ZNF18, GPR21, AP2M1, PLCD3, FBRS, IPMK, SP7, POGZ,
MRPS28, SPRED3, SKAP2, PRPF31, EEF2K, RAD23A, MSL2, CGGBP1, MAGOH, PTPN11, MALAT1, CYB5R1, XRCC1, MAPK6, P3H3, WFS1, PYGO2, TOR2A, CCDC12, RPS9, FZD2, DNAJB5, PRKAR2B, SNORD66, TOR1A,
NDFIP1, RING1, EMC9, MIR335, FIZ1, MRPS26, SIPA1L2, ARL6IP5, RWDD3, RASAL2, PARD3, ENTREP3, PRKCD, RPL7L1, RBMS2, KDM3A, LRRTM2, GTF2IRD2, ZZEF1, PNKD, PHF8, TBC1D12, DBR1, ABCB6, MED16,
PTPRCAP, RNF167, HOXA2, CCL2, MRPS24, PYCR1, TWNK, BAD, MRPS21, ADD1, DCPS, MPV17L2, GUK1, SNX8, SESTD1, NOX4, CH25H, SPRY2, MKNK2, POLR2G, BAIAP2, RPIA, NEK7, OTX1, BCAR1,
TSPYL2, HSP90AA1, MTHFD2L, ESCO1, STAR, TRIM47, NUDT2, INPP5E, STRN4, PLXNB1, RPUSD1, ITSN1, LLGL2, AGAP1, TOPBP1, MIF, GMPR2, CNRIP1, HERPUD1, ZFP62, SNORD52, POLD4, DNAJB14, SRM, MRPS15,
CNTLN, SLC26A1, RAB3GAP1, CLIC3, PHETA1, DNAJB9, HEBP1, IMP3, ZFP36L1, PRMT6, PSTK, NR1D1, AKT2, USP32, SEH1L, EBPL, FBXO22, ZBTB9, RPS7, PEX12, COX7A1, TRAPPC2L, SERTAD1, TUBB4B, HNRNPH2,
FOXO4, KIFAP3, UBL5, TAS1R3, FBXO33, MIR107, ISCU, LRRC14, UFM1, ITPR1, TAPBP, RAI14, BCL7B, NUDT7, PPARGC1B, FZD7, MED22, TBC1D22A, TAF10, SF1, LRP5, PLEKHG5, NFKBIA, PKNOX1, R3HDM1,
POLD1, GTPBP6, PRKAA1, TOMM5, PHLDA3, CYTH1, VPS8, MTRF1, TRMT10C, TRIP6, PELO, SRP19, RNF181, HTR2B, RPS25, SLC12A7, SELENOI, TMEM106C, FXYD4, RAB8B, ULK3, WDR13, FAM3C, NKIRAS2, LSM7,
OSBPL1A, EIF4G2, NDUFS7, N4BP2, GET3, ASRGL1, DNAJC17, FAM32A, HERC5, ABL2, MINK1, GHRL, GNL1, OSBPL7, TIMM50, MIR671, TXNL4B, SCARNA13, INAFM1, NR2C2, FCER1G, ACTG1, TTC3, RNASEH2C, SCRN2,
GSTP1, SP3, OXSM, MIR199B, INO80, TESK1, SLC25A29, SNORD15B, PCNA, TRDMT1, SIX1, NOL12, FDXACB1, PARP10, CD27, SLC25A2, ARL15, HSF4, NF2, NCOA6, SNORD93, EGR1, ZMYND10, GOPC, BLOC1S4,
SLC23A3, CBY1, RHOB, DYNLT4, SOX9, SUPT4H1, CHCHD7, NOD1, RAB13, SEPHS2, UBC, NEMP1, RPL7, MRPL53, ORC6, PSKH1, DOK1, ZFP57, NHSL1, CTU1, ITPRIPL2, PSMD8, YRDC, FOS, SLC52A1,
ZSWIM1, NHERF2, PNPLA8, TMEM186, FZD8, HDHD3, EPB41L2, RASSF8, PLIN4, MIR190A, UTP3, DLX2, SPAST, NUBP2, DDX28, CERS6, PRRT2, OXA1L, GTPBP1, CXXC1, SDHD, ATXN10, PNMA1, TNFRSF18, PRDM10,
EIF1, OVCA2, TUBA1A, MYO1G, TRIM2, EPM2AIP1, RALGAPB, FES, UBXN1, TRIP13, PKD2, XIAP, CTNNBIP1, MAGEE1, BLOC1S2, FDX2, IRX2, GPANK1, JAK2, FDXR, GON4L, DNAJC30, ID4, BTAF1, RAB27A,
TMTC3, RAB27B, CACNA2D1, RRP15, CNPY2, SLC25A39, TMEM67, TCF7, SOX11, TSLIG3C, ETV6, TRMT13, POLR2E, TMEM151A, MPST, DIS3L, USP25, CDK17, HTT, GRIN2C, DNAJB1, RMDN2, GMEB1, TEAD1, SNORA75,
SNN, PCDHGA5, RPAP2, TSFM, ANKRD1, CTXN1, SLC26A10P, BTBD3, MAPK12, DYRK1B, DTD1, TWIST1, TYSND1, CBX8, GPAA1, DRAP1, POLR3D, TM2D3, CDO1, BIN3, EIF4E3, DUSP1, SAT1, QPCTL, PYCR2,
ANKRD49, C1QTNF6, TLE5, CDH24, RPS19, MCM3AP, TPPP3, HDAC11, CMTR2, SCARB1, UBE3A, DHRS4, RBX1, RPS10, HINT1, EMC2, RFLNB, PSMG1, POLR2H, SVBP, STRBP, FBXO6, SNORD35B, TMED3, MFRP,
TMEM101, IPO8, ABHD8, ZDHHC24, HPS6, PXDN, GBA1, ARL2, KHK, ABTB2, NAT9, MAGED2, PMF1, DDIT4L, PANK1, PHLDA1, TMED9, BAP1, MIR221, ERCC5, ATF6B, NECTIN3, NIT2, TMEM143, PSPN,
TXNDC17, LSM5, MRPL40, HSD17B4, HIRA, WDR45B, BBS10, PISD, KCNJ14, NELFA, CPNE3, DECR1, DDX56, SMURF1, EEF1D, CCDC91, BAK1, XPO5, OSTF1, OSBPL2, TOB1, TRIM65, ATG5, RLF, PLAU,
PROCA1, ASH2L, IFT172, FHIP1A, TIMM10B, RRP7A, TSSK2, IL17C, ANAPC2, MON2, IFFO1, HYAL2, PRAF2, USF2, KRABD3, ZFP41, ZBTB39, GAS2, SDHAF2, MKLN1, GPR146, RAMAC, RILPL1, MIR186, AKAP9,
MGAT4A, MRPL30, CCN1, BOC, SSH3, ARID3A, BCKDHA, ZDHHC20, PDP2, SLC36A1, CTNNA1, GCDH, FIG4, SOCS7, FTH1, LGALS1, SRSF1, TMEM119, PRKRIP1, SHISA4, MIIP, FN3K, TLNRD1, RPS20, WNT10B,
TMEM203, COMMD4, DSTN, PLEKHO1, LIG4, VPS53, GPER1, AGER, PLEKHA2, PIK3C2A, PHF1, BAIAP2L2, COX7B, RNF5, PELI1, PDXDC1, BCL3, PTTG1, BARD1, MTMR6, MYC, BHLHE40, CHST14, ZRSR2P1, ATP5PO,
APC, RBM8A, STARD3NL, FOXJ3, UBL4A, IFT22, TSPYL1, CSTF2T, MID2, RAB5B, HEXA, PREB, MIR103A2, GCC1, SLC9A9, DLX5, TRAP1, SIRAL1, ZCCHC14, ADK, MOCS3, FBRSL1, ZBTB38, SNORD104, MIR148B,
BMI1, TMEM177, TNFRSF25, PABIR1, GABPB1

Experiment (factor, PMID, method, cell type, species): CEBPB 24764292 CHIPSEQ MC3T3 MOUSE
